Organism: Homo sapiens
Source: Enrichr library Rummagene transcription factors
Set type: gene sets mined from supplementary tables of open-access papers
Resource: https://rummagene.com/

Genes (128):
- AARS1 (alanyl-tRNA synthetase 1)
- ADAR (adenosine deaminase RNA specific)
- AGO1 (argonaute RISC component 1)
- AKAP1 (A-kinase anchoring protein 1)
- AKAP8L (A-kinase anchoring protein 8 like)
- AUH (AU RNA binding methylglutaconyl-CoA hydratase)
- BCCIP (BRCA2 and CDKN1A interacting protein)
- BUD13 (BUD13 spliceosome associated protein)
- CELF1 (CUGBP Elav-like family member 1)
- CPSF6 (cleavage and polyadenylation specific factor 6)
- CSTF2 (cleavage stimulation factor subunit 2)
- CSTF2T (cleavage stimulation factor subunit 2 tau variant)
- DDX19B (DEAD-box helicase 19B)
- DDX24 (DEAD-box helicase 24)
- DDX3X (DEAD-box helicase 3 X-linked)
- DDX55 (DEAD-box helicase 55)
- DDX6 (DEAD-box helicase 6)
- DHX30 (DExH-box helicase 30)
- DKC1 (dyskerin pseudouridine synthase 1)
- EFTUD2 (elongation factor Tu GTP binding domain containing 2)
- EIF4A3 (eukaryotic translation initiation factor 4A3)
- EIF4G2 (eukaryotic translation initiation factor 4 gamma 2)
- EWSR1 (EWS RNA binding protein 1)
- FAM120A (family with sequence similarity 120 member A)
- FASTKD2 (FASTK mitochondrial RNA regulator 2)
- FASTKD4 (FASTK mitochondrial RNA regulator 4)
- FKBP4 (FKBP prolyl isomerase 4)
- FMR1 (fragile X messenger ribonucleoprotein 1)
- FTO (FTO alpha-ketoglutarate dependent dioxygenase)
- FUBP3 (far upstream element binding protein 3)
- FUS (FUS DNA/RNA binding protein)
- FXR1 (FMR1 autosomal homolog 1)
- GEMIN5 (gem nuclear organelle associated protein 5)
- GPKOW (G-patch domain and KOW motifs)
- GRSF1 (G-rich RNA sequence binding factor 1)
- GRWD1 (glutamate rich WD repeat containing 1)
- GTF2F1 (general transcription factor IIF subunit 1)
- HLTF (helicase like transcription factor)
- HNRNPA0 (heterogeneous nuclear ribonucleoprotein A0)
- HNRNPA1 (heterogeneous nuclear ribonucleoprotein A1)
- HNRNPA1L2 (heterogeneous nuclear ribonucleoprotein A1 like 2)
- HNRNPA1L3 (heterogeneous nuclear ribonucleoprotein A1 like 3)
- HNRNPA2B1 (heterogeneous nuclear ribonucleoprotein A2/B1)
- HNRNPAB (heterogeneous nuclear ribonucleoprotein A/B)
- HNRNPC (heterogeneous nuclear ribonucleoprotein C)
- HNRNPCL1 (heterogeneous nuclear ribonucleoprotein C like 1)
- HNRNPCL2 (heterogeneous nuclear ribonucleoprotein C like 2)
- HNRNPCL4 (heterogeneous nuclear ribonucleoprotein C like 4)
- HNRNPD (heterogeneous nuclear ribonucleoprotein D)
- HNRNPF (heterogeneous nuclear ribonucleoprotein F)
- HNRNPK (heterogeneous nuclear ribonucleoprotein K)
- HNRNPL (heterogeneous nuclear ribonucleoprotein L)
- HNRNPLL (heterogeneous nuclear ribonucleoprotein L like)
- HNRNPM (heterogeneous nuclear ribonucleoprotein M)
- HNRNPU (heterogeneous nuclear ribonucleoprotein U)
- HNRNPUL1 (heterogeneous nuclear ribonucleoprotein U like 1)
- IGF2BP1 (insulin like growth factor 2 mRNA binding protein 1)
- IGF2BP2 (insulin like growth factor 2 mRNA binding protein 2)
- IGF2BP3 (insulin like growth factor 2 mRNA binding protein 3)
- ILF3 (interleukin enhancer binding factor 3)
- KHDRBS1 (KH RNA binding domain containing, signal transduction associated 1)
- KHSRP (KH-type splicing regulatory protein)
- LARP4 (La ribonucleoprotein 4)
- LARP7 (La ribonucleoprotein 7, transcriptional regulator)
- LIN28B (lin-28 RNA binding posttranscriptional regulator B)
- LSM11 (LSM11, U7 small nuclear RNA associated)
- MTPAP (mitochondrial poly(A) polymerase)
- NCBP2 (nuclear cap binding protein subunit 2)
- NCBP2L (nuclear cap binding protein subunit 2 like)
- NKRF (NFKB repressing factor)
- NOL12 (nucleolar protein 12)
- NONO (non-POU domain containing octamer binding)
- NPM1 (nucleophosmin 1)
- NSUN2 (NOP2/Sun RNA methyltransferase 2)
- PABPC1 (poly(A) binding protein cytoplasmic 1)
- PABPC3 (poly(A) binding protein cytoplasmic 3)
- PCBP1 (poly(rC) binding protein 1)
- PCBP2 (poly(rC) binding protein 2)
- PPIG (peptidylprolyl isomerase G)
- PPIL4 (peptidylprolyl isomerase like 4)
- PRPF8 (pre-mRNA processing factor 8)
- PTBP1 (polypyrimidine tract binding protein 1)
- PUM1 (pumilio RNA binding family member 1)
- PUM2 (pumilio RNA binding family member 2)
- PUS1 (pseudouridine synthase 1)
- QKI (QKI, KH domain containing RNA binding)
- RBFOX2 (RNA binding fox-1 homolog 2)
- RBM15 (RNA binding motif protein 15)
- RBM22 (RNA binding motif protein 22)
- RBM25 (RNA binding motif protein 25)
- RBM27 (RNA binding motif protein 27)
- RO60 (Ro60, Y RNA binding protein)
- RPS5 (ribosomal protein S5)
- SAFB2 (scaffold attachment factor B2)
- SBDS (SBDS ribosome maturation factor)
- SERBP1 (SERPINE1 mRNA binding protein 1)
- SF1 (splicing factor 1)
- SF3A3 (splicing factor 3a subunit 3)
- SF3B1 (splicing factor 3b subunit 1)
- SF3B4 (splicing factor 3b subunit 4)
- SFPQ (splicing factor proline and glutamine rich)
- SLBP (stem-loop histone mRNA binding protein)
- SLTM (SAFB like transcription modulator)
- SMNDC1 (survival motor neuron domain containing 1)
- SND1 (staphylococcal nuclease and tudor domain containing 1)
- SRP68 (signal recognition particle 68)
- SRSF1 (serine and arginine rich splicing factor 1)
- SRSF3 (serine and arginine rich splicing factor 3)
- SRSF7 (serine and arginine rich splicing factor 7)
- SRSF9 (serine and arginine rich splicing factor 9)
- SSB (small RNA binding exonuclease protection factor La)
- SUB1 (SUB1 regulator of transcription)
- SUGP2 (SURP and G-patch domain containing 2)
- SUPV3L1 (Suv3 like RNA helicase)
- TAF15 (TATA-box binding protein associated factor 15)
- TARDBP (TAR DNA binding protein)
- TIA1 (TIA1 cytotoxic granule associated RNA binding protein)
- TIAL1 (TIA1 cytotoxic granule associated RNA binding protein like 1)
- TRA2A (transformer 2 alpha homolog)
- U2AF1 (U2 small nuclear RNA auxiliary factor 1)
- UCHL5 (ubiquitin C-terminal hydrolase L5)
- UPF1 (UPF1 RNA helicase and ATPase)
- XPO5 (exportin 5)
- XRCC6 (X-ray repair cross complementing 6)
- XRN2 (5'-3' exoribonuclease 2)
- YBX3 (Y-box binding protein 3)
- ZNF622 (zinc finger protein 622)
- ZRANB2 (zinc finger RANBP2-type containing 2)

Set: PMC6046225-aging-10-101485-s002.xlsx-Table S9 - Enrichment Of KD-enrichment Result Of The Knockdown Experiments RBPs Were Ranked According To The P-Value From The Enrichment Result AR
Study: PMC6046225
